Organism: Mus musculus
Source: SMPDB, Enrichment Map gene sets
Note: members projected from human orthologs

Genes (25):
Adra1a, Atp1a1, Atp1a2, Atp1a3, Atp1b1, Atp1b2, Atp1b3, Cacna1a, Cacna2d2, Cacnb1, Chrna4, Chrnb2, Drd1, Grin1, Grin2a, Htr1a, Kcnd2, Oprm1, Pcsk2, Pomc, Scn10a, Scn1b, Slc6a2, Slc6a3, Slc6a4

Pathway: Chloroprocaine Action Pathway
Identifier: SMP0000394
